# CWHM-1552

Organism: Homo sapiens
Source: Probes & Drugs

Targets (4):
- CYP2C19 (cytochrome P450 family 2 subfamily C member 19): cellular pActivity 4.3
- CYP2D6 (cytochrome P450 family 2 subfamily D member 6 (gene/pseudogene)): cellular pActivity 4.39
- KCNH2 (potassium voltage-gated channel subfamily H member 2): biochemical pActivity 5.55
- CYP3A4 (cytochrome P450 family 3 subfamily A member 4): cellular pActivity 5.6
